Organism: Arabidopsis thaliana
Source: Gene Ontology annotations
Aspect: biological process
Evidence codes: IEA electronic annotation

Genes annotated directly (2):
- AT4G18440 (L-Aspartase-like family protein): involved in, IEA
- AT1G36280 (L-Aspartase-like family protein): involved in, IEA

Further genes annotated to more specific terms (75):
ADK1, ADK2, ADSS, AGK2, APT1, APT2, APT3, APT4, APT5, ASE1, ASE2, ASE3, AT1G16350, AT1G17410, AT1G31220, AT1G47370, AT1G51650, AT1G63660, AT1G70570, AT1G79470, AT2G05140, AT2G07698, AT2G07741, AT2G19680, AT2G37690,
AT3G06200, AT4G00895, AT4G17360, AT4G23895, AT4G23900, AT4G26210, AT4G29480, AT5G08670, AT5G08680, AT5G08690, AT5G47030, AT5G47435, AtMg00040, atp1, ATP3, ATP4, ATP5, ATP6-1, atp6-2, atp9, atpA, atpB, ATPC1, ATPC2, ATPD,
atpE, atpF, atpH, atpI, ATPQ, FAC1, GC1, GK-1, HGPT, NDPK1, NDPK2, NDPK3, NOGC1, PDE334, PEPR1, PSKR1, PUR2, PUR4, PUR5, PUR7, RSH3, VHA-A2, VHA-A3, VMA10, WAKL10

GO term: purine ribonucleotide biosynthetic process
The chemical reactions and pathways resulting in the formation of a purine ribonucleotide, a compound consisting of ribonucleoside (a purine base linked to a ribose sugar) esterified with a phosphate group at either the 3' or 5'-hydroxyl group of the sugar.
Identifier: GO:0009152
Synonyms: purine ribonucleotide anabolism; purine ribonucleotide biosynthesis; purine ribonucleotide formation; purine ribonucleotide synthesis
Parent terms: is a purine nucleotide biosynthetic process; is a purine ribonucleotide metabolic process; is a ribonucleotide biosynthetic process
Child terms with annotated genes: AMP biosynthetic process (8); cAMP biosynthetic process (1); GMP biosynthetic process (5); cGMP biosynthetic process (6); GTP biosynthetic process (8); IMP biosynthetic process (16); ATP biosynthetic process (33); guanosine tetraphosphate biosynthetic process (1); GDP biosynthetic process (3); purine ribonucleotide salvage (9)
